Human gammaherpesvirus 8 vIRF-3 (gene: vIRF-3)
Homo sapiens, Enrichr library Virus-Host PPI P-HIPSTer 2020

Set type: human proteins that interact, or are predicted to interact, with a virus or viral protein
Resource: http://phipster.org/

Genes (38):
ARHGEF4 ATM BAG3 BRCA1 CDK2 CUL3 EGFR ESR1 FN1 GRB2 HSP90AA1 IRF3 ITGA4 LILRB1 LILRB2 RB1 RBL1 RBL2 SFN SMAD1 SMAD2 SMAD3 SMAD5 SMAD6 SMAD7
SMAD9 SRC STAT1 STAT3 TRIM28 VCAM1 VHL YWHAB YWHAE YWHAG YWHAH YWHAQ YWHAZ
